Nephrotic Syndrome, Minimal Change
Homo sapiens, Enrichr library DisGeNET

Set type: genes associated with a disease
Resource: https://www.disgenet.org

Genes (40):
- TRPC6 (transient receptor potential cation channel subfamily C member 6)
- PLG (plasminogen)
- NPHS1 (NPHS1 adhesion molecule, nephrin)
- EGF (epidermal growth factor)
- C5AR1 (complement C5a receptor 1)
- IL17A (interleukin 17A)
- ACE (angiotensin I converting enzyme)
- IL13 (interleukin 13)
- ABCB1 (ATP binding cassette subfamily B member 1)
- LGALSL (galectin like)
- APOE (apolipoprotein E)
- TLR3 (toll like receptor 3)
- SPP1 (secreted phosphoprotein 1)
- DDN (dendrin)
- SERPINA1 (serpin family A member 1)
- IL1B (interleukin 1 beta)
- PDPN (podoplanin)
- STAT6 (signal transducer and activator of transcription 6)
- EZR (ezrin)
- LPA (lipoprotein(a))
- PDLIM2 (PDZ and LIM domain 2)
- NPHS2 (NPHS2 stomatin family member, podocin)
- HSP90AA1 (heat shock protein 90 alpha family class A member 1)
- MAF (MAF bZIP transcription factor)
- GCA (grancalcin)
- CMIP (c-Maf inducing protein)
- ALB (albumin)
- CABIN1 (calcineurin binding protein 1)
- IL18 (interleukin 18)
- TBC1D9 (TBC1 domain family member 9)
- IGAN1 (IgA nephropathy)
- PHB2 (prohibitin 2)
- TPT1 (tumor protein, translationally-controlled 1)
- TIMP1 (TIMP metallopeptidase inhibitor 1)
- SOD2 (superoxide dismutase 2)
- HLA-DRB1 (major histocompatibility complex, class II, DR beta 1)
- HPX (hemopexin)
- TNF (tumor necrosis factor)
- IL6 (interleukin 6)
- IL4 (interleukin 4)
